# PMC6308911-mmc1.xlsx-ENCODE IR IGH NGH-Unnamed 13 INSR

Organism: Homo sapiens
Source: Enrichr library Rummagene kinases
Set type: gene sets mined from supplementary tables of open-access papers
Resource: https://rummagene.com/

Genes (88):
- TGFBR1 (transforming growth factor beta receptor 1)
- ISM1 (isthmin 1)
- TERF1 (telomeric repeat binding factor 1)
- MAF (MAF bZIP transcription factor)
- IER3IP1 (immediate early response 3 interacting protein 1)
- GSN (gelsolin)
- SFRP4 (secreted frizzled related protein 4)
- PLXDC2 (plexin domain containing 2)
- CRISPLD2 (cysteine rich secretory protein LCCL domain containing 2)
- PABPN1 (poly(A) binding protein nuclear 1)
- SPOCD1 (SPOC domain containing 1)
- CEP290 (centrosomal protein 290)
- BMI1 (BMI1 proto-oncogene, polycomb ring finger)
- SERPINB9 (serpin family B member 9)
- KLHL31 (kelch like family member 31)
- MTUS1 (microtubule associated scaffold protein 1)
- DYNC1I1 (dynein cytoplasmic 1 intermediate chain 1)
- ENC1 (ectodermal-neural cortex 1)
- STON2 (stonin 2)
- FAM111A (FAM111 trypsin like peptidase A)
- TMEM168 (transmembrane protein 168)
- TMEM243 (transmembrane protein 243)
- ENPP5 (ectonucleotide pyrophosphatase/phosphodiesterase family member 5)
- MICALL1 (MICAL like 1)
- HAPLN1 (hyaluronan and proteoglycan link protein 1)
- ASGR1 (asialoglycoprotein receptor 1)
- CLEC3B (C-type lectin domain family 3 member B)
- IL17RC (interleukin 17 receptor C)
- OLFM2 (olfactomedin 2)
- PCMTD2 (protein-L-isoaspartate (D-aspartate) O-methyltransferase domain containing 2)
- ANO4 (anoctamin 4)
- GLYCTK (glycerate kinase)
- TMEM165 (transmembrane protein 165)
- ENPP4 (ectonucleotide pyrophosphatase/phosphodiesterase 4)
- IGF1 (insulin like growth factor 1)
- EFS (embryonal Fyn-associated substrate)
- XRCC1 (X-ray repair cross complementing 1)
- RASL11A (RAS like family 11 member A)
- HOPX (HOP homeobox)
- COMMD3-BMI1 (COMMD3-BMI1 readthrough)
- SCN9A (sodium voltage-gated channel alpha subunit 9)
- STMN2 (stathmin 2)
- H1-3 (H1.3 linker histone, cluster member)
- F3 (coagulation factor III, tissue factor)
- ETS2 (ETS proto-oncogene 2, transcription factor)
- NCKAP5 (NCK associated protein 5)
- SLC7A2 (solute carrier family 7 member 2)
- HSPB7 (heat shock protein family B (small) member 7)
- NTN4 (netrin 4)
- IGF2BP3 (insulin like growth factor 2 mRNA binding protein 3)
- TBC1D1 (TBC1 domain family member 1)
- IL33R (interleukin 33 receptor)
- TSPO (translocator protein)
- GABRE (gamma-aminobutyric acid type A receptor subunit epsilon)
- RUNX1T1 (RUNX1 partner transcriptional co-repressor 1)
- WDR41 (WD repeat domain 41)
- ACAN (aggrecan)
- GPM6B (glycoprotein M6B)
- LIN7A (lin-7 cell polarity scaffold A)
- TTC14 (tetratricopeptide repeat domain 14)
- FAM171A2 (family with sequence similarity 171 member A2)
- GLIS1 (GLIS family zinc finger 1)
- LARP6 (La ribonucleoprotein 6, translational regulator)
- IL17RE (interleukin 17 receptor E)
- GRB14 (growth factor receptor bound protein 14)
- RPA2 (replication protein A2)
- ACVR2A (activin A receptor type 2A)
- GNG11 (G protein subunit gamma 11)
- SCRN2 (secernin 2)
- TCF21 (transcription factor 21)
- ZNF704 (zinc finger protein 704)
- TAFA2 (TAFA chemokine like family member 2)
- CD38 (CD38 molecule)
- SCUBE3 (signal peptide, CUB domain and EGF like domain containing 3)
- NHLH1 (nescient helix-loop-helix 1)
- SIPA1L1 (signal induced proliferation associated 1 like 1)
- OLFML1 (olfactomedin like 1)
- CYP19A1 (cytochrome P450 family 19 subfamily A member 1)
- IL6 (interleukin 6)
- FRAS1 (Fraser extracellular matrix complex subunit 1)
- UTP20 (UTP20 small subunit processome component)
- HTRA4 (HtrA serine peptidase 4)
- AVPR1A (arginine vasopressin receptor 1A)
- TRIOBP (TRIO and F-actin binding protein)
- CYP7B1 (cytochrome P450 family 7 subfamily B member 1)
- AR (androgen receptor)
- IGF2BP1 (insulin like growth factor 2 mRNA binding protein 1)
- DUSP2 (dual specificity phosphatase 2)

Study: PMC6308911
